INSYN2A (Homo sapiens): relations recorded in curated interaction databases

INSYN2A interacts with AP5B1 (IntAct/BioGRID) [PMID 28514442]; APEX1 (BioGRID) [PMID 28986522]; BACH2 (IntAct/BioGRID) [PMID 32296183]; CAMKK2 (IntAct/BioGRID) [PMID 28514442, 33961781]; CHD1L (IntAct/BioGRID) [PMID 28514442, 33961781]; CHUK (IntAct/BioGRID) [PMID 28514442, 33961781]; DDX19B (BioGRID) [PMID 33961781]; DYNC2LI1 (BioGRID) [PMID 33961781]; EFL1 (IntAct/BioGRID) [PMID 28514442, 33961781]; EML3 (IntAct/BioGRID) [PMID 28514442]; FAAP100 (IntAct/BioGRID) [PMID 28514442]; HSF2BP (IntAct/BioGRID) [PMID 32296183]; IKBKG (IntAct/BioGRID) [PMID 28514442, 33961781]; IQSEC1 (IntAct/BioGRID) [PMID 28514442, 33961781]; LRBA (IntAct/BioGRID) [PMID 28514442, 33961781]; MTR (IntAct/BioGRID) [PMID 28514442, 33961781]; NOP56 (IntAct/BioGRID) [PMID 28514442]; OPA1 (IntAct/BioGRID) [PMID 28514442]; PRUNE1 (IntAct/BioGRID) [PMID 28514442, 33961781]; RAD50 (IntAct/BioGRID) [PMID 28514442]; RNF20 (IntAct/BioGRID) [PMID 28514442, 33961781]; RNF40 (IntAct/BioGRID) [PMID 28514442, 33961781]; RUNDC1 (IntAct/BioGRID) [PMID 28514442, 33961781]; SECISBP2L (IntAct/BioGRID) [PMID 28514442, 33961781]; SGF29 (IntAct/BioGRID) [PMID 28514442, 33961781].
INSYN2A interacts with STAT2 (IntAct/BioGRID) [PMID 28514442, 33961781]; STIL (IntAct/BioGRID) [PMID 28514442]; STX5 (IntAct/BioGRID) [PMID 28514442, 33961781]; TP53BP2 (BioGRID) [PMID 32296183]; TUBA1A (IntAct/BioGRID) [PMID 28514442, 33961781]; TUBA1C (BioGRID) [PMID 33961781]; TUBA4A (IntAct/BioGRID) [PMID 28514442]; TUBB3 (IntAct/BioGRID) [PMID 28514442, 33961781]; USP4 (IntAct/BioGRID) [PMID 28514442, 33961781]; WDCP (IntAct/BioGRID) [PMID 28514442, 33961781]; XRCC3 (IntAct/BioGRID) [PMID 28514442]; ZNG1A (IntAct/BioGRID) [PMID 28514442].